Phenotype: LN Pdf neuron
Species: Drosophila melanogaster
Database: FlyBase phenotype annotations (phenotypic class, or the anatomical structure affected)
Description: Lateral period-expressing neuron (LN) of the adult brain that also expresses Pigment-dispersing factor (Helfrich-Forster, 1997). These neurons also express cryptochrome and Rhodopsin 7, which allow them to respond to high frequency (blue) visible light (Ni et al., 2017).
Identifier: FBbt:00003762
Synonyms: PDFMe; pigment-dispersing hormone-immunoreactive neuron close to medulla
Parent terms: is a LN period neuron; is a light-sensitive neuron; is a neurosecretory cell of adult brain; is a adult sensory neuron; is a adult Pdf neuron
Child terms with annotated genes: l-LNv neuron (8); s-LNv Pdf neuron (6)

Genes whose perturbation gives this phenotype (1):
- disco (disconnected): disco<1> (larval stage) PMID:9087517

Further genes annotated to more specific terms (13):
cry, Bx, Dscam1, Fbxl4, mt:ATPase6, Nlg4, Rh7, Atpalpha, mir-263b, mir-210, Fer2, Fmr1, Pink1
